Disease: status epilepticus
Species: Homo sapiens
Database: Alliance of Genome Resources disease annotations
Description: A prolonged seizure or seizures repeated frequently enough to prevent recovery between episodes occurring over a period of 20-30 minutes. The most common subtype is generalized tonic-clonic status epilepticus, a potentially fatal condition associated with neuronal injury and respiratory and metabolic dysfunction. Nonconvulsive forms include petit mal status and complex partial status, which may manifest as behavioral disturbances. Simple partial status epilepticus consists of persistent motor, sensory, or autonomic seizures that do not impair cognition (see also EPILEPSIA PARTIALIS CONTINUA). Subclinical status epilepticus generally refers to seizures occurring in an unresponsive or comatose individual in the absence of overt signs of seizure activity. (From N Engl J Med 1998 Apr 2;338(14):970-6; Neurologia 1997 Dec;12 Suppl 6:25-30)
Identifier: DOID:1824
Synonyms: absence status; Complex Partial Status Epilepticus; Electrographic Status Epilepticus; Generalized Convulsive Status Epilepticus; Generalized Status Epilepticus; grand mal status
Parent terms: is a epilepsy
Evidence codes: IEA electronic annotation; IEP expression pattern; IMP mutant phenotype

Associated genes (129):
- RELN (reelin): marker via orthology, IEA based on Reln (Rno)
- PLAU (plasminogen activator, urokinase): marker via orthology, IEA based on Plau (Rno)
- CCL3L3 (C-C motif chemokine ligand 3 like 3): marker via orthology, IEA based on Ccl3 (Rno)
- CCR5 (C-C motif chemokine receptor 5): marker via orthology, IEA based on Ccr5 (Rno)
- DAB1 (DAB adaptor protein 1): marker via orthology, IEA based on Dab1 (Rno)
- GRIK1 (glutamate ionotropic receptor kainate type subunit 1): implicated via orthology, IEA based on Grik1 (Rno)
- GHSR (growth hormone secretagogue receptor): marker via orthology, IEA based on Ghsr (Rno)
- PLAT (plasminogen activator, tissue type): implicated via orthology, IEA based on Plat (Rno)
- CCL3L1 (C-C motif chemokine ligand 3 like 1): marker via orthology, IEA based on Ccl3 (Rno)
- AQP4 (aquaporin 4): implicated via orthology, IEA based on Aqp4 (Rno)
- HMOX1 (heme oxygenase 1): marker via orthology, IEA based on Hmox1 (Rno)
- CXCL12 (C-X-C motif chemokine ligand 12): marker via orthology, IEA based on Cxcl12 (Rno)
- ASCL1 (achaete-scute family bHLH transcription factor 1): marker via orthology, IEA based on Ascl1 (Rno)
- GRIN2A (glutamate ionotropic receptor NMDA type subunit 2A): marker via orthology, IEA based on Grin2a (Rno)
- SLC6A8 (solute carrier family 6 member 8): marker via orthology, IEA based on Slc6a8 (Rno)
- NLGN2 (neuroligin 2): marker via orthology, IEA based on Nlgn2 (Rno)
- PTGER2 (prostaglandin E receptor 2): implicated via orthology, IEA based on Ptger2 (Rno)
- XRN2 (5'-3' exoribonuclease 2): marker via orthology, IEA based on Xrn2 (Rno)
- NCF2 (neutrophil cytosolic factor 2): implicated via orthology, IEA based on Ncf2 (Rno)
- PTPRZ1 (protein tyrosine phosphatase receptor type Z1): marker via orthology, IEA based on Ptprz1 (Rno)
- HSD11B1 (hydroxysteroid 11-beta dehydrogenase 1): marker via orthology, IEA based on Hsd11b1 (Rno)
- PTK2B (protein tyrosine kinase 2 beta): marker via orthology, IEA based on Ptk2b (Rno)
- CRP (C-reactive protein): marker via orthology, IEA based on Crp (Rno)
- ATM (ATM serine/threonine kinase): marker via orthology, IEA based on Atm (Rno)
- SLC8A2 (solute carrier family 8 member A2): marker via orthology, IEA based on Slc8a2 (Rno)
- OLIG2 (oligodendrocyte transcription factor 2): marker via orthology, IEA based on Olig2 (Rno)
- CX3CL1 (C-X3-C motif chemokine ligand 1): implicated via orthology, IEA based on Cx3cl1 (Rno)
- SRC (SRC proto-oncogene, non-receptor tyrosine kinase): implicated via orthology, IEA based on Src (Rno)
- CXCL3 (C-X-C motif chemokine ligand 3): marker via orthology, IEA based on Cxcl1 (Rno)
- GRIN2B (glutamate ionotropic receptor NMDA type subunit 2B): marker via orthology, IEA based on Grin2b (Rno)
- AIF1 (allograft inflammatory factor 1): marker via orthology, IEA based on Aif1 (Rno)
- MIR21 (microRNA 21): marker via orthology, IEA based on Mir21 (Rno) | implicated via orthology, IEA based on Mir21 (Rno)
- SLC8A1 (solute carrier family 8 member A1): marker via orthology, IEA based on Slc8a1 (Rno)
- RELA (RELA proto-oncogene, NF-kB subunit): implicated via orthology, IEA based on Rela (Rno)
- CASP8 (caspase 8): marker via orthology, IEA based on Casp8 (Rno)
- NPY (neuropeptide Y): marker via orthology, IEA based on Npy (Rno)
- CXCL2 (C-X-C motif chemokine ligand 2): marker via orthology, IEA based on Cxcl1 (Rno)
- SLC8A3 (solute carrier family 8 member A3): marker via orthology, IEA based on Slc8a3 (Rno)
- APOD (apolipoprotein D): marker via orthology, IEA based on Apod (Rno)
- CCL4 (C-C motif chemokine ligand 4): marker via orthology, IEA based on Ccl4 (Rno)
- NRG1 (neuregulin 1): marker via orthology, IEA based on Nrg1 (Rno)
- CCL3 (C-C motif chemokine ligand 3): marker via orthology, IEA based on Ccl3 (Rno)
- CCL2 (C-C motif chemokine ligand 2): marker via orthology, IEA based on Ccl2 (Rno)
- BCL2L1 (BCL2 like 1): marker via orthology, IEA based on Bcl2l1 (Rno)
- PLAUR (plasminogen activator, urokinase receptor): marker via orthology, IEA based on Plaur (Rno)
- HCN1 (hyperpolarization activated cyclic nucleotide gated potassium channel 1): marker via orthology, IEA based on Hcn1 (Rno)
- NLGN1 (neuroligin 1): marker via orthology, IEA based on Nlgn1 (Rno)
- TFAM (transcription factor A, mitochondrial): marker via orthology, IEA based on Tfam (Rno)
- HSPA1A (heat shock protein family A (Hsp70) member 1A): marker, IEP PMID:22509781
- GSK3B (glycogen synthase kinase 3 beta): marker via orthology, IEA based on Gsk3b (Rno)
- DMD (dystrophin): marker via orthology, IEA based on Dmd (Rno)
- ABAT (4-aminobutyrate aminotransferase): implicated via orthology, IEA based on Abat (Rno)
- SOD2 (superoxide dismutase 2): marker via orthology, IEA based on Sod2 (Rno)
- CASP2 (caspase 2): marker via orthology, IEA based on Casp2 (Rno)
- NR3C1 (nuclear receptor subfamily 3 group C member 1): marker via orthology, IEA based on Nr3c1 (Rno)
- NTF3 (neurotrophin 3): marker via orthology, IEA based on Ntf3 (Rno)
- BID (BH3 interacting domain death agonist): marker via orthology, IEA based on Bid (Rno)
- CASP3 (caspase 3): marker via orthology, IEA based on Casp3 (Rno)
- BCL2 (BCL2 apoptosis regulator): marker via orthology, IEA based on Bcl2 (Rno)
- GABRB3 (gamma-aminobutyric acid type A receptor subunit beta3): marker via orthology, IEA based on Gabrb3 (Rno)
- AQP1 (aquaporin 1 (Colton blood group)): marker via orthology, IEA based on Aqp1 (Rno)
- APEX1 (apurinic/apyrimidinic endodeoxyribonuclease 1): marker via orthology, IEA based on Apex1 (Rno)
- KCNJ11 (potassium inwardly rectifying channel subfamily J member 11): marker via orthology, IEA based on Kcnj11 (Rno)
- ELAVL4 (ELAV like RNA binding protein 4): marker via orthology, IEA based on Elavl4 (Rno)
- IL1B (interleukin 1 beta): marker via orthology, IEA based on Il1b (Rno)
- NT5E (5'-nucleotidase ecto): marker via orthology, IEA based on Nt5e (Rno)
- ABCC8 (ATP binding cassette subfamily C member 8): marker via orthology, IEA based on Abcc8 (Rno)
- PCP4 (Purkinje cell protein 4): marker via orthology, IEA based on Pcp4 (Rno)
- PTGS2 (prostaglandin-endoperoxide synthase 2): implicated via orthology, IEA based on Ptgs2 (Rno)
- OSBPL2 (oxysterol binding protein like 2): marker via orthology, IEA based on Osbpl2 (Rno)
- ERBB4 (erb-b2 receptor tyrosine kinase 4): implicated via orthology, IEA based on Erbb4 (Rno)
- PAFAH1B2 (platelet activating factor acetylhydrolase 1b catalytic subunit 2): marker via orthology, IEA based on Pafah1b2 (Rno)
- DPYSL2 (dihydropyrimidinase like 2): marker via orthology, IEA based on Dpysl2 (Rno)
- PAFAH1B1 (platelet activating factor acetylhydrolase 1b regulatory subunit 1): marker via orthology, IEA based on Pafah1b1 (Rno)
- SSTR4 (somatostatin receptor 4): marker via orthology, IEA based on Sstr4 (Rno)
- PRKCB (protein kinase C beta): marker via orthology, IEA based on Prkcb (Rno)
- BECN1 (beclin 1): marker via orthology, IEA based on Becn1 (Rno)
- TNF (tumor necrosis factor): marker via orthology, IEA based on Tnf (Rno)
- IDH2 (isocitrate dehydrogenase (NADP(+)) 2): implicated via orthology, IEA based on Idh2 (Rno)
- IL18 (interleukin 18): implicated via orthology, IEA based on Il18 (Rno)
- KCNK3 (potassium two pore domain channel subfamily K member 3): marker via orthology, IEA based on Kcnk3 (Rno)
- PROX1 (prospero homeobox 1): marker via orthology, IEA based on Prox1 (Rno)
- ABCC2 (ATP binding cassette subfamily C member 2): marker via orthology, IEA based on Abcc2 (Rno)
- HRH3 (histamine receptor H3): marker via orthology, IEA based on Hrh3 (Rno)
- CX3CR1 (C-X3-C motif chemokine receptor 1): implicated via orthology, IEA based on Cx3cr1 (Rno)
- GRIA1 (glutamate ionotropic receptor AMPA type subunit 1): marker via orthology, IEA based on Gria1 (Rno)
- GJB6 (gap junction protein beta 6): marker via orthology, IEA based on Gjb6 (Rno)
- ALAD (aminolevulinate dehydratase): marker via orthology, IEA based on Alad (Rno)
- NEFH (neurofilament heavy chain): marker, IEP PMID:22509781
- MMP9 (matrix metallopeptidase 9): marker via orthology, IEA based on Mmp9 (Rno)
- MFN1 (mitofusin 1): marker via orthology, IEA based on Mfn1 (Rno)
- ACAN (aggrecan): marker via orthology, IEA based on Acan (Rno)
- ABCG2 (ATP binding cassette subfamily G member 2 (JR blood group)): marker via orthology, IEA based on Abcg2 (Rno)
- GRIN1 (glutamate ionotropic receptor NMDA type subunit 1): marker via orthology, IEA based on Grin1 (Rno)
- RGS4 (regulator of G protein signaling 4): marker via orthology, IEA based on Rgs4 (Rno)
- GRIA2 (glutamate ionotropic receptor AMPA type subunit 2): marker via orthology, IEA based on Gria2 (Rno)
- PPP1R1B (protein phosphatase 1 regulatory inhibitor subunit 1B): implicated via orthology, IEA based on Ppp1r1b (Rno)
- CYP11A1 (cytochrome P450 family 11 subfamily A member 1): marker via orthology, IEA based on Cyp11a1 (Rno)
- QDPR (quinoid dihydropteridine reductase): marker via orthology, IEA based on Qdpr (Rno)
- CKMT1A (creatine kinase, mitochondrial 1A): marker via orthology, IEA based on Ckmt1 (Rno)
- CASP6 (caspase 6): implicated via orthology, IEA based on Casp6 (Rno)
- IL6ST (interleukin 6 cytokine family signal transducer): marker via orthology, IEA based on Il6st (Rno)
- CNR1 (cannabinoid receptor 1): marker via orthology, IEA based on Cnr1 (Rno)
- CCL4L2 (C-C motif chemokine ligand 4 like 2): marker via orthology, IEA based on Ccl4 (Rno)
- NQO1 (NAD(P)H quinone dehydrogenase 1): marker via orthology, IEA based on Nqo1 (Rno)
- PGF (placental growth factor): marker via orthology, IEA based on Pgf (Rno)
- CCL4L1 (C-C motif chemokine ligand 4 like 1): marker via orthology, IEA based on Ccl4 (Rno)
- SOCS3 (suppressor of cytokine signaling 3): marker via orthology, IEA based on Socs3 (Rno)
- ADAM10 (ADAM metallopeptidase domain 10): marker via orthology, IEA based on Adam10 (Rno)
- ADAM9 (ADAM metallopeptidase domain 9): marker via orthology, IEA based on Adam9 (Rno)
- CKMT1B (creatine kinase, mitochondrial 1B): marker via orthology, IEA based on Ckmt1 (Rno)
- HTRA2 (HtrA serine peptidase 2): marker via orthology, IEA based on Htra2 (Rno)
- CCL18 (C-C motif chemokine ligand 18): marker via orthology, IEA based on Ccl3 (Rno)
- CCND1 (cyclin D1): implicated via orthology, IEA based on Ccnd1 (Rno)
- OGG1 (8-oxoguanine DNA glycosylase): marker via orthology, IEA based on Ogg1 (Rno)
- BDNF (brain derived neurotrophic factor): implicated, IMP PMID:19686240 | implicated via orthology, IEA based on Bdnf (Rno)
- H2AX (H2A.X variant histone): implicated via orthology, IEA based on H2ax (Rno)
- KCNC4 (potassium voltage-gated channel subfamily C member 4): marker via orthology, IEA based on Kcnc4 (Rno)
- BAX (BCL2 associated X, apoptosis regulator): marker via orthology, IEA based on Bax (Rno)
- POLG (DNA polymerase gamma, catalytic subunit): marker via orthology, IEA based on Polg (Rno)
- MEF2C (myocyte enhancer factor 2C): marker via orthology, IEA based on Mef2c (Rno)
- ANK3 (ankyrin 3): marker via orthology, IEA based on Ank3 (Rno)
- ABCB1 (ATP binding cassette subfamily B member 1): marker via orthology, IEA based on Abcb1b (Rno)
- CXCL1 (C-X-C motif chemokine ligand 1): marker via orthology, IEA based on Cxcl1 (Rno)
- GRN (granulin precursor): marker via orthology, IEA based on Grn (Rno)
- CFL1 (cofilin 1): marker via orthology, IEA based on Cfl1 (Rno)
- BCL2L2 (BCL2 like 2): marker via orthology, IEA based on Bcl2l2 (Rno)
- SNTA1 (syntrophin alpha 1): marker via orthology, IEA based on Snta1 (Rno)
- MTOR (mechanistic target of rapamycin kinase): implicated via orthology, IEA based on Mtor (Rno)
